microRNA set: circHIPK3
Species: Homo sapiens
Database: miEAA, NPInter mature

microRNAs (2):
hsa-miR-654-3p, hsa-miR-138-1-3p
